GO term: amylin receptor complex 1
Species: Homo sapiens
Database: Gene Ontology annotations
Description: A G protein-coupled receptor complex that serves as a receptor for amylin polypeptide (AMY) and consists of a calcitonin receptor (CTR/CALCR) and a receptor activity-modifying protein (RAMP) 1. Amylin receptor complex 1 (AMY1) also serves as a receptor for the calcitonin related peptide (CGRP) and adrenomedullin (AM/ADM).
Identifier: GO:0150056
Synonyms: AMY1 complex
Parent terms: is a amylin receptor complex
Aspect: cellular component
Evidence codes: IDA direct assay

Genes annotated directly (1):
- CALCR (calcitonin receptor): part of, IDA PMID:22500019
